HIST1H2BK
Homo sapiens, miEAA, miRTarBase mature

microRNAs (52):
- hsa-miR-424-5p
- hsa-miR-423-5p
- hsa-miR-3935
- hsa-miR-4500
- hsa-miR-4458
- hsa-miR-627-3p
- hsa-miR-17-3p
- hsa-miR-656-5p
- hsa-miR-320a-3p
- hsa-miR-636
- hsa-miR-31-5p
- hsa-let-7b-5p
- hsa-miR-544a
- hsa-let-7e-5p
- hsa-miR-3160-5p
- hsa-miR-1292-5p
- hsa-miR-584-5p
- hsa-miR-758-5p
- hsa-miR-33a-5p
- hsa-miR-218-2-3p
- hsa-miR-331-5p
- hsa-miR-6740-3p
- hsa-miR-605-3p
- hsa-miR-138-5p
- hsa-miR-15a-5p
- hsa-miR-98-5p
- hsa-miR-186-5p
- hsa-miR-1184
- hsa-miR-4678
- hsa-miR-218-5p
- hsa-miR-599
- hsa-miR-33b-5p
- hsa-miR-4778-3p
- hsa-let-7f-5p
- hsa-miR-103a-2-5p
- hsa-miR-578
- hsa-miR-5587-5p
- hsa-miR-577
- hsa-miR-16-5p
- hsa-miR-1205
- hsa-miR-936
- hsa-let-7d-5p
- hsa-miR-202-3p
- hsa-let-7i-5p
- hsa-let-7a-5p
- hsa-miR-3158-5p
- hsa-let-7c-5p
- hsa-miR-324-3p
- hsa-let-7g-5p
- hsa-miR-1180-3p
- hsa-miR-3161
- hsa-miR-6738-3p
